Brain Neoplasms
Homo sapiens, miEAA, HMDD precursor

microRNAs (24):
- hsa-let-7a-5p
- hsa-mir-106b
- hsa-mir-129-1
- hsa-mir-129-2
- hsa-mir-17
- hsa-mir-181c
- hsa-mir-18a
- hsa-mir-19a
- hsa-mir-19b-1
- hsa-mir-20a
- hsa-mir-21
- hsa-mir-221
- hsa-mir-222
- hsa-mir-25
- hsa-mir-296
- hsa-mir-326
- hsa-mir-34a
- hsa-mir-520g
- hsa-mir-9-1
- hsa-mir-9-2
- hsa-mir-9-3
- hsa-mir-92a-1
- hsa-mir-92b
- hsa-mir-93
